Set: Other semaphorin interactions
Species: Homo sapiens
Database: Harmonizome dataset Reactome Pathways 2014
Link: http://www.reactome.org/PathwayBrowser/#/R-HSA-416700
Set type: pathway

Genes (19):
CD72, PLXNB3, SEMA5A, PLXND1, ITGB1, PLXNA2, PLXNA4, SEMA4D, SEMA4A, PTPRC, ITGA1, SEMA3E, PLXNC1, SEMA7A, PLXNA1, TYROBP, SEMA6D, TREM2, SEMA6A
